GO term: regulation of corticotropin-releasing hormone secretion
Species: Bos taurus
Database: Gene Ontology annotations
Description: Any process that modulates the frequency, rate or extent of corticotropin-releasing hormone secretion.
Identifier: GO:0043397
Synonyms: regulation of corticotropin-releasing factor secretion; regulation of CRF secretion; regulation of CRH secretion
Parent terms: is a regulation of peptide hormone secretion
Regulates: regulates corticotropin-releasing hormone secretion
Child terms with annotated genes: positive regulation of corticotropin-releasing hormone secretion (1)
Aspect: biological process
Evidence codes: IEA electronic annotation

Genes annotated directly (1):
- A0AAA9SBU1: involved in, IEA

Further genes annotated to more specific terms (1):
- TNFSF11 (TNF superfamily member 11)
